Organism: Homo sapiens
Source: Harmonizome dataset DGIdb Drug Targets 2026
Set type: drug
Association: protein-drug associations by data aggregation and curation
Measurement: association by data aggregation

Genes (8):
- AURKB (aurora kinase B)
- FLT4 (fms related receptor tyrosine kinase 4)
- FLT1 (fms related receptor tyrosine kinase 1)
- PDGFRA (platelet derived growth factor receptor alpha)
- CSF1R (colony stimulating factor 1 receptor)
- PDGFRB (platelet derived growth factor receptor beta)
- KIT (KIT proto-oncogene, receptor tyrosine kinase)
- KDR (kinase insert domain receptor)

Gene set: IBCASERTIB
Link: https://dgidb.org/results?searchType=drug&searchTerms=IBCASERTIB
